# esophageal disease

Organism: Rattus norvegicus
Source: Alliance of Genome Resources disease annotations
Evidence codes: IDA direct assay; IEA electronic annotation; IEP expression pattern

A gastrointestinal system disease that is located in the esophagus.

Associated genes (9):
- Myc (MYC proto-oncogene, bHLH transcription factor): implicated, IDA PMID:22844359
- Faslg (Fas ligand): marker via orthology, IEA based on FASLG (Hsa)
- Fas (Fas cell surface death receptor): marker via orthology, IEA based on FAS (Hsa)
- Tp53 (tumor protein p53): marker, IEP PMID:26439224
- Gstt1 (glutathione S-transferase theta 1): implicated via orthology, IEA based on GSTT1 (Hsa)
- Ptgs2 (prostaglandin-endoperoxide synthase 2): implicated via orthology, IEA based on PTGS2 (Hsa)
- Cdkn1a (cyclin-dependent kinase inhibitor 1A): marker via orthology, IEA based on CDKN1A (Hsa)
- Cdkn2a (cyclin-dependent kinase inhibitor 2A): marker, IEP PMID:10969811
- Trpa1 (transient receptor potential cation channel, subfamily A, member 1): implicated via orthology, IEA based on TRPA1 (Hsa)

Further genes annotated to more specific terms (226):
Aaas, Abl1, Acod1, Akt1, Alb, Ang, Ang2, Ankrd27, Arid1a, Ascc1, Atm, Axin1, Azgp1, Azin1, B3gat2, Bcl2, Becn1, Bhlhe41, Birc3, Bmi1, Bmp4, Bmp6, Brca1, Brca2, Bst2,
Bud13, Ca12, Calr, Casp8, Cbx8, Ccl26, Ccl5, Cd40lg, Cdc5l, Cdkn2b, Cdx2, Cenpc, Chrna5, Chrna7, Chrnb4, Cldn3, Cldn4, Clptm1l, Col14a1, Cplane2, Cthrc1, Ctnna1, Ctnna3, Ctsb, Cxcl1,
Cxcr4, Cyp19a1, Cyp1a1, Cyp1b1, Cyp24a1, Cyp26a1, Cyp2c24, Cyp2c55, Cyp2c6, Cyp2c66, Dab2ip, Dcc, Dnmt3b, Dpp4, Dync2h1, Efnb2, Eftud2, Egfr, Ehmt1, Ehmt2, Emx2, Epb41l3, Ephb4, Erbb4, Ercc1,
Ezh2, F11r, Fanca, Fap, Fat1, Fbn1, Fes, Fgf2, Fgfr4, Fn1, Foxa1, Foxp1, Fubp1, Gata6, Ghrl, Gli2, Gmppa, Gpx3, Gpx7, Grb7, Gstm1, Gstm2, Gstp1, Hmox1, Hnf1b,
Hoxb7, Htra1, Idh2, Ift172, Igfbp3, Il10, Il13, Il1b, Il1r2, Il4r, Il5, Jak2, Junb, Kat2b, Kdm4c, Kdm5b, Kdm6a, Kdr, Kmt2c, Kmt2d, Krt14, Krt16, Krt7, Lmna, LOC120103024,
Lzts1, Map3k1, Mbd4, Megf10, Mgmt, Mir10a, Mir127, Mir155, Mir193a, Mir21, Mir223, Mir29a, Mir31, Mir494, Mki67, Mlh1, Mmp1, Mmp12, Mmp14, Mmp1b, Mmp2, Mmp3, Mmp9, Msh2, Msr1,
Muc2, Mxi1, Mycn, Mycs, Myd88, Ndc1, Nog, Nos1, Nos3, Pagr1, Pbx3, Pcsk5, Pecam1, Pik3ca, Pla2g2a, Psmb9, Ptch1, Pten, Ptger2, Ptger3, Ptger4, Ptges, Ptgs1, Ptprt, Qsox1,
Rad21, Rfc1, Rhbdf2, Rictor, Rnf6, RT1-B, RT1-Ba, RT1-Bb, Runx1, Runx2, Runx3, Sec14l1, Sec14l2, Sec14l3, Sec14l5, Setd5, Shh, Slc16a10, Slc1a5, Slc22a18, Slc7a5, Smo, Socs1, Sod2, Sox2,
Spen, Spry2, Stat3, Sult1a1, Tap1, Tap2, Tbc1d32, Tert, Tet2, Tet3, Tgfb1, Tgfbr2, Tjp1, Tlr2, Tnf, Tnfaip3, Tnfrsf10b, Tp63, Vdr, Vipr1, Vsig10l, Wrap53, Wwox, Xpo1, Xrcc1,
Zic3

Identifier: DOID:6050
Synonyms: esophageal diseases
Parent terms: is a gastrointestinal system disease
Child terms with annotated genes: esophageal atresia (9); esophageal varix (1); esophagitis (29); Esophageal Neoplasms (160); Deglutition Disorders (20); Esophageal Fistula (16); dyskinesia of esophagus (19); Barrett's esophagus (26)
